Compound: SB-517081
Species: Homo sapiens
Database: Probes & Drugs

Targets (6):
- GSK3A (glycogen synthase kinase 3 alpha): biochemical pActivity 6.37
- GSK3B (glycogen synthase kinase 3 beta): biochemical pActivity 6.37
- KIT (KIT proto-oncogene, receptor tyrosine kinase): inhibitor
- MAPK14 (mitogen-activated protein kinase 14): inhibitor; biochemical pActivity 5.8
- PIK3C3 (phosphatidylinositol 3-kinase catalytic subunit type 3): inhibitor; biochemical pActivity 5.88
- STK16 (serine/threonine kinase 16): inhibitor; biochemical pActivity 5.79
